microRNA set: GPR27
Species: Homo sapiens
Database: miEAA, miRTarBase mature

microRNAs (48):
hsa-miR-1258 hsa-miR-147b-3p hsa-miR-1537-3p hsa-miR-15a-5p hsa-miR-15b-5p hsa-miR-16-5p hsa-miR-195-5p hsa-miR-26b-5p hsa-miR-374b-3p hsa-miR-424-5p hsa-miR-4266 hsa-miR-4444 hsa-miR-4524a-5p hsa-miR-4524b-5p hsa-miR-4695-5p hsa-miR-4779 hsa-miR-497-5p hsa-miR-503-5p hsa-miR-548a-5p hsa-miR-548ab hsa-miR-548ad-5p hsa-miR-548ae-5p hsa-miR-548ak hsa-miR-548am-5p hsa-miR-548ap-5p
hsa-miR-548aq-5p hsa-miR-548ar-5p hsa-miR-548as-5p hsa-miR-548au-5p hsa-miR-548ay-5p hsa-miR-548b-5p hsa-miR-548bb-5p hsa-miR-548c-5p hsa-miR-548d-5p hsa-miR-548h-5p hsa-miR-548i hsa-miR-548j-5p hsa-miR-548o-5p hsa-miR-548w hsa-miR-548y hsa-miR-559 hsa-miR-5701 hsa-miR-646 hsa-miR-658 hsa-miR-6838-5p hsa-miR-7154-3p hsa-miR-873-5p hsa-miR-922
